Organism: Homo sapiens
Source: Rat Genome Database disease ontology annotations
Evidence codes: IAGP association of genotype and phenotype; ISO sequence orthology

Genes annotated directly (4):
- ACACB (acetyl-CoA carboxylase beta): ISO PMID:27693463
- LEPR (leptin receptor): ISO PMID:28746409; ISO PMID:32710530 | treatment, ISO PMID:33568522
- NDUFB5 (NADH:ubiquinone oxidoreductase subunit B5): ISO PMID:26790384
- RYR2 (ryanodine receptor 2): IAGP from ClinVar PMID:25741868

Disease: Diastolic Dysfunction
Identifier: DOID:9003631
Parent terms: is a Ventricular Dysfunction
